Organism: Macaca mulatta
Source: Gene Ontology annotations
Aspect: molecular function
Evidence codes: IEA electronic annotation

Genes annotated directly (1):
- TKFC: enables, IEA

GO term: triokinase activity
Catalysis of the reaction: D-glyceraldehyde + ATP = D-glyceraldehyde 3-phosphate + ADP + 2 H+.
Identifier: GO:0050354
Parent terms: is a kinase activity; is a phosphotransferase activity, alcohol group as acceptor
